Transcription factor: Stag2 (STAG2 cohesin complex component) (part 1 of 3)
Species: Mus musculus
Database: TFLink, small- and large-scale evidence

Targets (10784):
1110004F10Rik, 1500011B03Rik, 1600014C23Rik, 1700009N14Rik, 1700010I14Rik, 1700012A03Rik, 1700018B08Rik, 1700020A23Rik, 1700028K03Rik, 1700056E22Rik, 1700064H15Rik, 1700069L16Rik, 1700113H08Rik, 1700122O11Rik, 1810062G17Rik, 2010109A12Rik, 2010315B03Rik, 2210016L21Rik, 2210418O10Rik, 2310009B15Rik, 2310022A10Rik, 2310033P09Rik, 2310061I04Rik, 2410002F23Rik, 2610021A01Rik,
2610042L04Rik, 2700049A03Rik, 3110001I22Rik, 3300002I08Rik, 4833439L19Rik, 4921524L21Rik, 4930404H24Rik, 4930447C04Rik, 4930516K23Rik, 4930519G04Rik, 4930519P11Rik, 4930558K02Rik, 4930579F01Rik, 4931429L15Rik, 4932414N04Rik, 4933411G06Rik, 4933415A04Rik, 4933424G06Rik, 4933427D14Rik, 4933430I17Rik, 5730507C01Rik, 6030498E09Rik, 6430548M08Rik, 6430550D23Rik, 6820408C15Rik,
8030441M13Rik, 9130008F23Rik, 9130213A22Rik, 9130230L23Rik, 9230109A22Rik, 9430015G10Rik, 9430097D07Rik, 9530068E07Rik, A030005K14Rik, A130051J06Rik, A4galt, A530084C06Rik, A630001G21Rik, A630010A05Rik, A630023A22Rik, A630095N17Rik, A730061H03Rik, A730071L15Rik, A930003A15Rik, A930004D18Rik, AA474408, Aaas, Aacs, Aadac, Aadacl2fm1,
Aadacl4fm5, Aadat, Aagab, Aak1, Aamdc, Aamp, Aar2, Aars1, Aars2, Aasdh, Aasdhppt, Aatk, Abat, Abca1, Abca13, Abca14, Abca15, Abca17, Abca2, Abca3, Abca4, Abca7, Abca8a, Abca8b, Abcb11,
Abcb1b, Abcb4, Abcb6, Abcb7, Abcb8, Abcb9, Abcc1, Abcc10, Abcc12, Abcc4, Abcc5, Abcc6, Abcd1, Abcd3, Abcd4, Abce1, Abcf1, Abcf2, Abcf3, Abcg1, Abcg2, Abcg5, Abcg8, Abhd11, Abhd12,
Abhd13, Abhd14a, Abhd14b, Abhd15, Abhd16a, Abhd17a, Abhd17b, Abhd18, Abhd2, Abhd3, Abhd4, Abhd6, Abhd8, Abi1, Abi2, Abi3, Abl1, Abl2, Ablim1, Ablim2, Ablim3, Abr, Abracl, Abraxas1, Abraxas2,
Abt1, Abtb1, Abtb3, Acaa1a, Acaca, Acacb, Acad10, Acad11, Acad12, Acad8, Acad9, Acadl, Acadm, Acadsb, Acadvl, Acap1, Acap2, Acap3, Acat2, Acbd4, Acbd5, Acbd6, Accs, Accsl, Acd,
Acer3, Ache, Acin1, Ackr2, Ackr3, Acly, Acmsd, Aco1, Acot11, Acot2, Acot7, Acot8, Acot9, Acox1, Acox3, Acp2, Acrbp, Acsf3, Acsl1, Acsl3, Acsl4, Acsl6, Acsm2, Acss2, Acss3,
Acta1, Actb, Actl9, Actn1, Actn3, Actn4, Actr10, Actr2, Actr3, Actr3b, Actr5, Actr6, Actr8, Acvr1, Acvr1b, Acvr1c, Acvr2a, Acvr2b, Acy1, Acyp1, Adam11, Adam15, Adam17, Adam19, Adam22,
Adam23, Adam32, Adam33, Adam4, Adam5, Adamts10, Adamts17, Adamts2, Adamts6, Adamts7, Adamts9, Adamtsl1, Adamtsl4, Adamtsl5, Adap1, Adar, Adarb1, Adat2, Adat3, Adck1, Adck2, Adck5, Adcy10, Adcy7, Adcy9,
Adcyap1, Adcyap1r1, Add3, Adgra1, Adgra2, Adgra3, Adgrb1, Adgrb3, Adgre1, Adgre4, Adgre5, Adgrf3, Adgrg2, Adgrg4, Adgrg6, Adgrl1, Adgrl2, Adgrl3, Adgrl4, Adgrv1, Adh1, Adh5, Adipor1, Adipor2, Adk,
Adnp, Ado, Adora2b, Adora3, Adpgk, Adprh, Adprhl1, Adprm, Adprs, Adra1b, Adra1d, Adra2b, Adra2c, Adrb1, Adrb3, Adrm1, Adsl, Adss1, Adss2, Adtrp, Aebp2, Afap1l1, Afap1l2, Afdn, Aff1,
Aff4, Afg1l, Afg2a, Afg3l1, Afmid, Afp, Aftph, Agap1, Agap2, Agbl2, Agbl3, Agbl4, Agbl5, Agfg1, Agfg2, Aggf1, Agk, Agl, Agmo, Ago1, Ago2, Ago3, Agpat1, Agpat2, Agpat3,
Agpat4, Agpat5, Agps, Agrn, Agrp, Agtpbp1, Agtr1b, Agtrap, Ahctf1, Ahcyl1, Ahcyl2, Ahdc1, Ahrr, Ahsa1, Ahsa2, AI854703, AI987944, Aida, Aif1l, Aifm3, Aig1, Aim2, Aimp1, Aip, Aipl1,
Aire, Airim, Ajap1, Ajm1, Ajuba, Ak1, Ak2, Ak3, Ak6, Ak8, Akap12, Akap13, Akap7, Akap9, Akirin1, Akirin2, Akr1a1, Akr1b1, Akr1b10, Akr1b7, Akr1b8, Akr1c19, Akr1c6, Akr1e1, Akt1,
Akt1s1, Akt2, Akt3, Aktip, Alad, Alb, Alcam, Aldh16a1, Aldh18a1, Aldh1a2, Aldh1a7, Aldh1b1, Aldh1l1, Aldh1l2, Aldh3a2, Aldh3b1, Aldh6a1, Aldh7a1, Aldh9a1, Aldoa, Aldoart2, Alg1, Alg11, Alg12, Alg13,
Alg14, Alg2, Alg3, Alg5, Alg6, Alg8, Alg9, Alkbh1, Alkbh2, Alkbh3, Alkbh4, Alkbh7, Alkbh8, Alms1, Alox12e, Alox15, Alox5, Alox5ap, Aloxe3, Alpk3, Alpl, Als2, Alyref2, Amacr, Ambn,
Ambra1, Amd1, Amd2, Amdhd1, Amdhd2, Amigo3, Ammecr1, Ammecr1l, Amn1, Amotl1, Amotl2, Ampd2, Ampd3, Amph, Amt, Amtn, Amz1, Amz2, Anapc1, Anapc10, Anapc11, Anapc13, Anapc16, Anapc2, Anapc4,
Anapc5, Anapc7, Angel2, Angpt1, Angpt2, Angptl2, Angptl4, Ank, Ank1, Ank2, Ank3, Ankdd1b, Ankhd1, Ankib1, Ankle1, Ankle2, Ankra2, Ankrd10, Ankrd11, Ankrd13b, Ankrd13c, Ankrd13d, Ankrd16, Ankrd17, Ankrd2,
Ankrd24, Ankrd27, Ankrd28, Ankrd29, Ankrd33, Ankrd34b, Ankrd35, Ankrd37, Ankrd39, Ankrd40, Ankrd44, Ankrd46, Ankrd48, Ankrd50, Ankrd52, Ankrd55, Ankrd6, Ankrd61, Ankrd66, Ankrd68, Ankrd9, Anks1, Anks1b, Anks3, Anks4b,
Anln, Ano1, Ano4, Ano6, Ano7, Ano9, Anp32a, Anp32e, Antkmt, Antxr1, Antxr2, Anxa11, Anxa4, Anxa5, Anxa7, Aopep, Aox3, Aox4, Ap1ar, Ap1g1, Ap1g2, Ap1m1, Ap1m2, Ap1s1, Ap1s2,
Ap1s3, Ap2b1, Ap2m1, Ap2s1, Ap3b1, Ap3b2, Ap3d1, Ap3m1, Ap3s1, Ap3s2, Ap4b1, Ap4e1, Ap4m1, Ap5b1, Ap5m1, Ap5s1, Ap5z1, Apaf1, Apba1, Apba2, Apba3, Apbb1ip, Apbb2, Apbb3, Apc,
Apc2, Apela, Apex1, Apex2, Aph1a, Aph1b, Aph1c, Api5, Apip, Aplf, Aplp2, Apmap, Apoa1, Apobec3, Apobr, Apoc1, Apod, Apoe, Apoh, Apol6, Apol7a, Apoo, App, Appbp2, Appl2,
Aqp3, Aqp8, Aqp9, Aqr, Arap1, Arap3, Arb2a, Arcn1, Arel1, Arf1, Arf2, Arf3, Arf4, Arf6, Arfgap1, Arfgap2, Arfgap3, Arfgef1, Arfip2, Arglu1, Arhgap1, Arhgap10, Arhgap11a, Arhgap12, Arhgap18,
Arhgap19, Arhgap20, Arhgap21, Arhgap22, Arhgap23, Arhgap24, Arhgap25, Arhgap26, Arhgap27, Arhgap28, Arhgap29, Arhgap31, Arhgap32, Arhgap35, Arhgap39, Arhgap4, Arhgap44, Arhgap45, Arhgap6, Arhgap8, Arhgdib, Arhgef1, Arhgef10l, Arhgef12, Arhgef15,
Arhgef16, Arhgef17, Arhgef18, Arhgef19, Arhgef2, Arhgef28, Arhgef3, Arhgef33, Arhgef39, Arhgef4, Arhgef40, Arhgef5, Arhgef7, Arhgef9, Arid1a, Arid1b, Arid2, Arid3a, Arid3b, Arid4a, Arid4b, Arid5a, Arih1, Arih2, Ark2c,
Ark2n, Arl10, Arl11, Arl13b, Arl15, Arl2, Arl3, Arl4a, Arl4c, Arl5b, Arl5c, Arl6ip1, Arl6ip4, Arl6ip5, Arl6ip6, Arl8b, Arl9, Armc1, Armc10, Armc12, Armc5, Armc6, Armc8, Armc9, Armcx1,
Armcx2, Armcx4, Armcx6, Armh3, Arnt, Arnt2, Arpc1a, Arpc2, Arpc3, Arpc4, Arpc5, Arpp19, Arpp21, Arrb1, Arrb2, Arrdc1, Arrdc3, Arsa, Arsg, Arsk, Art3, Art4, Art5, Artn, Arv1,
Arvcf, Arx, Asah1, Asap1, Asap2, Asb1, Asb11, Asb13, Asb14, Asb15, Asb3, Asb4, Asb5, Asb6, Asb7, Ascc2, Ascc3, Ascl4, Ascl5, Asf1a, Asf1b, Asgr1, Ash2l, Asic2, Asic3,
Asic5, Asl, Asns, Asnsd1, Aspa, Asph, Asphd1, Asphd2, Aspm, Aspscr1, Asrgl1, Ass1, Aste1, Astl, Astn1, Asxl1, Asxl2, Asz1, Atad1, Atad2, Atad2b, Atad5, Atcay, Ate1, Atf1,
Atf2, Atf3, Atf5, Atf6, Atf6b, Atf7, Atf7ip, Atg10, Atg101, Atg12, Atg13, Atg14, Atg16l1, Atg16l2, Atg2a, Atg4a, Atg4b, Atg4d, Atg5, Atg7, Atg9a, Atic, Atl1, Atl2, Atl3,
Atm, Atmin, Atn1, Atosa, Atox1, Atp10a, Atp10d, Atp11a, Atp11b, Atp11c, Atp13a1, Atp13a3, Atp1a1, Atp1a2, Atp1a4, Atp1b1, Atp1b2, Atp1b3, Atp2a3, Atp2b2, Atp2b4, Atp2c1, Atp2c2, Atp5f1a, Atp5f1c,
Atp5f1d, Atp5mc1, Atp5mc2, Atp5me, Atp5mf, Atp5mg, Atp5mj, Atp5mk, Atp5pb, Atp5pf, Atp5po, Atp6v0a1, Atp6v0a2, Atp6v0d1, Atp6v1a, Atp6v1c1, Atp6v1e1, Atp6v1f, Atp6v1g2, Atp6v1h, Atp7a, Atp7b, Atp8a1, Atp8a2, Atp8b2,
Atp8b4, Atp8b5, Atp9a, Atp9b, Atpaf1, Atr, Atrip, Atrn, Atrx, Atxn1l, Atxn2, Atxn2l, Atxn3, Atxn7l1, Atxn7l2, Atxn7l3, Atxn7l3b, AU018091, AU040320, Auh, Aup1, Aurka, Aurkaip1, Auts2, Avl9,
Avpi1, AW146154, AW554918, Awat2, Axdnd1, Axin1, Axin2, Axl, AY074887, Azi2, Azin1, Azin2, B020011L13Rik, B230217C12Rik, B230307C23Rik, B2m, B3galnt1, B3galnt2, B3galt1, B3galt5, B3galt6, B3glct, B3gnt2, B3gnt3, B3gnt5,
B3gnt7, B430305J03Rik, B4galnt1, B4galt1, B4galt3, B4galt6, B4gat1, B930094E09Rik, B9d1, B9d2, Baat, Babam1, Babam2, Bacc1, Bace1, Bace2, Bach1, Bach2, Bag1, Bag2, Bag3, Bag5, Bag6, Bahcc1, Baiap2,
Baiap3, Bak1, Bambi, Banp, Bap1, Basp1, Batf, Batf3, Baz1a, Baz1b, Baz2a, Baz2b, BB014433, Bbc3, Bbip1, Bbs4, Bbs9, Bbx, BC024978, BC030500, BC034090, BC035044, BC048507, BC048562, BC049762,
BC051142, BC051665, Bcam, Bcan, Bcap29, Bcap31, Bcar1, Bcar3, Bcas1, Bcas2, Bcas3, Bcat1, Bcat2, Bccip, Bcdin3d, Bche, Bckdha, Bckdk, Bcl11b, Bcl2, Bcl2a1c, Bcl2l1, Bcl2l11, Bcl2l12, Bcl2l13,
Bcl6b, Bcl7a, Bcl7b, Bcl7c, Bcl9, Bcl9l, Bclaf3, Bcor, Bcorl1, Bcs1l, Bdh2, Bdnf, Bdp1, Becn1, Bend6, Best1, Best3, Bet1, Bet1l, Bfar, Bfsp2, Bhlhb9, Bicd1, Bicd2, Bicdl1,
Bicdl2, Bid, Bin2, Bin3, Birc2, Birc3, Birc5, Birc6, Birc7, Bivm, Blcap, Blmh, Blnk, Bloc1s1, Bloc1s3, Bloc1s4, Bloc1s5, Bltp1, Bltp3a, Bltp3b, Blvra, Bmal1, Bmf, Bmi1, Bmp1,
Bmp2k, Bmp6, Bmp8a, Bmpr1b, Bmpr2, Bms1, Bmyc, Bnc2, Bnip1, Bnip2, Bnip3, Bod1l, Bok, Bola1, Bola2, Bola3, Boll, Borcs5, Borcs7, Borcs8, Bpgm, Bphl, Bpifb4, Bpnt1, Bptf,
Braf, Brca1, Brca2, Brd10, Brd2, Brd4, Brd9, Brdt, Brf1, Brf2, Brip1, Brix1, Brk1, Brme1, Brpf1, Brpf3, Brwd1, Brwd3, Bscl2, Bsg, Bspry, Bst1, Bst2, Btaf1, Btbd10,
Btbd16, Btbd17, Btbd19, Btbd8, Btbd9, Btc, Btf3, Btg1, Btg2, Btn1a1, Btnl1, Btnl10, Btnl9, Btrc, Bub1b, Bub3, Bud13, Bud23, Bysl, Bzw2, C1galt1, C1galt1c1, C1qa, C1qbp, C1ql2,
C1ql4, C1qtnf1, C1qtnf12, C1qtnf7, C1ra, C1rb, C1rl, C1s1, C2, C2cd2, C2cd3, C2cd4b, C2cd4d, C2cd5, C3, C3ar1, C4bp, C8g, Ca10, Ca11, Ca13, Ca2, Ca3, Ca5a, Ca7,
Ca8, Cab39, Cab39l, Cabin1, Cabp1, Cabp2, Cabp5, Cabp7, Cabyr, Cacfd1, Cachd1, Cacna1a, Cacna1b, Cacna1c, Cacna1e, Cacna1h, Cacna1i, Cacna1s, Cacna2d2, Cacna2d3, Cacna2d4, Cacnb1, Cacnb2, Cacnb3, Cacng2,
Cacng3, Cacng5, Cacul1, Cacybp, Cad, Cadm1, Cadm4, Cadps2, Cage1, Calb2, Calcoco1, Cald1, Calhm1, Calhm5, Calm1, Calm2, Calm3, Calml4, Calr, Calr3, Calu, Caly, Camk1d, Camk2b, Camk2d,
Camkk1, Camkk2, Camkmt, Caml, Camp, Camsap1, Camsap2, Camsap3, Camta1, Camta2, Cand1, Canx, Cap1, Cap2, Capn1, Capn10, Capn15, Capn2, Capn3, Capn5, Capn8, Capns1, Caprin1, Caprin2, Capza1,
Capzb, Card11, Card14, Card19, Card9, Carf, Carhsp1, Carinh, Carm1, Carmil1, Cars1, Cartpt, Casc3, Casd1, Cask, Caskin2, Casp2, Casp3, Casp7, Casp8, Casp8ap2, Casp9, Cast, Castor2, Casz1,
Cat, Catip, Catsper2, Catsper4, Catsperd, Catspere2, Catsperg1, Cav1, Cav2, Cavin4, Cbarp, Cbfa2t2, Cbfa2t3, Cbl, Cblb, Cblc, Cbll1, Cbln1, Cbln2, Cbr2, Cbr3, Cbr4, Cbs, Cbx2, Cbx4,
Cbx5, Cbx6, Cbx8, Cby3, Cc2d1a, Cc2d2a, Ccar1, Ccar2, Ccbe1, Ccdc102a, Ccdc107, Ccdc112, Ccdc116, Ccdc117, Ccdc12, Ccdc121, Ccdc122, Ccdc124, Ccdc126, Ccdc127, Ccdc13, Ccdc136, Ccdc137, Ccdc138, Ccdc146,
Ccdc148, Ccdc15, Ccdc150, Ccdc154, Ccdc157, Ccdc159, Ccdc162, Ccdc163, Ccdc167, Ccdc169, Ccdc17, Ccdc171, Ccdc174, Ccdc177, Ccdc18, Ccdc180, Ccdc181, Ccdc186, Ccdc187, Ccdc192, Ccdc196, Ccdc22, Ccdc25, Ccdc30, Ccdc33,
Ccdc38, Ccdc40, Ccdc42, Ccdc43, Ccdc47, Ccdc50, Ccdc57, Ccdc59, Ccdc6, Ccdc62, Ccdc63, Ccdc66, Ccdc68, Ccdc69, Ccdc71, Ccdc73, Ccdc77, Ccdc78, Ccdc7b, Ccdc83, Ccdc85a, Ccdc85c, Ccdc86, Ccdc88a, Ccdc88c,
Ccdc89, Ccdc9, Ccdc90b, Ccdc92, Ccdc92b, Ccdc93, Ccdc97, Cchcr1, Ccin, Ccl1, Ccl12, Ccl25, Ccl28, Ccl3, Ccl9, Ccm2, Ccn2, Ccn4, Ccna2, Ccnb1, Ccnc, Ccnd1, Ccnd2, Ccnd3, Ccne1,
Ccne2, Ccnf, Ccng1, Ccng2, Ccnh, Ccni, Ccnj, Ccnjl, Ccnk, Ccnl1, Ccno, Ccnt1, Ccnt2, Ccny, Ccnyl1, Ccp110, Ccr10, Ccr2, Ccr3, Ccr5, Ccr7, Ccr9, Ccs, Ccsap, Ccser1,
Cct2, Cct3, Cct4, Cct5, Cct7, Cct8, Ccz1, Cd14, Cd151, Cd164, Cd1d1, Cd2, Cd200, Cd200r4, Cd209a, Cd209c, Cd209e, Cd244a, Cd274, Cd2bp2, Cd300lb, Cd300ld3, Cd300lg, Cd320, Cd34,
Cd36, Cd37, Cd44, Cd47, Cd48, Cd52, Cd53, Cd55, Cd59b, Cd63, Cd69, Cd80, Cd81, Cd84, Cd86, Cd8a, Cd93, Cdan1, Cdc123, Cdc14a, Cdc14b, Cdc16, Cdc23, Cdc25a, Cdc26,
Cdc34, Cdc37, Cdc37l1, Cdc40, Cdc42, Cdc42bpa, Cdc42bpb, Cdc42ep3, Cdc42ep4, Cdc42se1, Cdc42se2, Cdc45, Cdc50a, Cdc5l, Cdc7, Cdc73, Cdca2, Cdca3, Cdca5, Cdca7, Cdca8, Cdcp1, Cdcp2, Cdh1, Cdh10,
Cdh17, Cdh22, Cdh23, Cdh24, Cdh3, Cdh4, Cdh6, Cdhr2, Cdin1, Cdip1, Cdipt, Cdiptos, Cdk10, Cdk11b, Cdk12, Cdk14, Cdk15, Cdk16, Cdk17, Cdk18, Cdk19, Cdk20, Cdk2ap1, Cdk4, Cdk5,
Cdk5r1, Cdk5rap1, Cdk5rap2, Cdk5rap3, Cdk6, Cdk7, Cdk8, Cdk9, Cdkal1, Cdkl2, Cdkl3, Cdkl4, Cdkl5, Cdkn1a, Cdkn2a, Cdkn2b, Cdkn2c, Cdkn2d, Cdkn3, Cdnf, Cdon, Cdpf1, Cds1, Cds2, Cdsn,
Cdt1, Cdv3, Cdyl, Ceacam1, Ceacam10, Ceacam12, Ceacam2, Cebpa, Cebpb, Cebpd, Cebpg, Cebpz, Cebpzos, Cecr2, Celf1, Celf2, Celf5, Celf6, Celsr3, Cemip, Cemip2, Cenatac, Cend1, Cenpb, Cenpe,
Cenpf, Cenpi, Cenpk, Cenpl, Cenpo, Cenps, Cenpt, Cenpu, Cenpv, Cenpw, Cenpx, Cep104, Cep112, Cep120, Cep131, Cep135, Cep152, Cep162, Cep164, Cep170, Cep19, Cep20, Cep290, Cep295, Cep350,
Cep41, Cep44, Cep57l1, Cep63, Cep70, Cep76, Cep83, Cep85, Cep89, Cep95, Cep97, Cept1, Cercam, Cerk, Cerkl, Cers2, Cers4, Cers5, Cers6, Cert1, Ces2g, Cfap100, Cfap126, Cfap144, Cfap157,
Cfap161, Cfap184, Cfap206, Cfap210, Cfap221, Cfap251, Cfap263, Cfap298, Cfap36, Cfap44, Cfap45, Cfap46, Cfap47, Cfap52, Cfap53, Cfap54, Cfap57, Cfap58, Cfap61, Cfap65, Cfap69, Cfap70, Cfap74, Cfap97, Cfap97d1,
Cfb, Cfh, Cfhr2, Cflar, Cgas, Cggbp1, Cgnl1, Cgref1, Cgrrf1, Chac1, Chac2, Chadl, Chaf1b, Champ1, Chchd1, Chchd2, Chchd3, Chchd4, Chchd5, Chchd6, Chchd7, Chd1, Chd1l, Chd2, Chd3,
Chd4, Chd5, Chd6, Chd7, Chd8, Chd9, Chek1, Chek2, Cherp, Chfr, Chia1, Chic1, Chic2, Chid1, Chil5, Chit1, Chka, Chkb, Chm, Chmp1a, Chmp1b2, Chmp2a, Chmp4b, Chmp4c, Chmp5,
Chmp6, Chmp7, Chn1, Chn2, Chp1, Chpf, Chpf2, Chrac1, Chrd, Chrdl2, Chrm3, Chrm5, Chrna7, Chrna9, Chrnb2, Chst11, Chst12, Chst14, Chst15, Chst7, Chst8, Chtop, Chuk, Churc1, Ciao1,
Ciao3, Ciapin1, Ciart, Cib1, Cib2, Cibar1, Cic, Cideb, Ciita, Cilk1, Cimap1d, Cimap3, Cimip3, Cimip4, Cimip5, Cipc, Cirbp, Cirsr, Cisd3, Cish, Cit, Cited1, Cited2, Ciz1, CK137956,
Ckap2, Cklf, Ckmt1, Cks1b, Clasp1, Clasrp, Clba1, Clca1, Clca2, Clca4b, Clcc1, Clcn1, Clcn2, Clcn3, Clcn4, Clcn5, Clcn6, Clcn7, Clcnkb, Cldn1, Cldn10, Cldn12, Cldn18, Cldn3, Cldn5,
Cldn9, Cldnd1, Clec11a, Clec12a, Clec12b, Clec16a, Clec1b, Clec2d, Clec2g, Clec2h, Clec2i, Clec4a2, Clec4a3, Clec4a4, Clec4d, Clec4g, Clec7a, Clhc1, Clic1, Clic3, Clic4, Clic5, Clip1, Clip2, Clip3,
Clk1, Clk2, Clk3, Clk4, Clmp, Cln3, Cln5, Clns1a, Clock, Clp1, Clpb, Clpp, Clptm1, Clptm1l, Clpx, Clspn, Clstn2, Cltb, Cltc, Clu, Cluh, Clvs1, Clxn, Cmah, Cmbl,
Cmc1, Cmc2, Cmklr1, Cmklr2, Cmpk1, Cmtm5, Cmtm6, Cmtm7, Cmtm8, Cmtr1, Cmya5, Cnbd2, Cnbp, Cnep1r1, Cnga1, Cnga3, Cngb1, Cnih1, Cnih4, Cnksr1, Cnksr2, Cnksr3, Cnn3, Cnnm2, Cnnm3,
Cnnm4, Cnot1, Cnot10, Cnot11, Cnot12, Cnot2, Cnot3, Cnot4, Cnot6, Cnot6l, Cnot7, Cnot8, Cnot9, Cnppd1, Cnpy1, Cnpy3, Cnpy4, Cnr1, Cnr2, Cnrip1, Cnst, Cntd1, Cntfr, Cntln, Cntn1,
Cntn2, Cntn4, Cntnap1, Cntnap2, Cntnap3, Cntnap4, Cntnap5a, Cntnap5b, Cntnap5c, Cntrl, Cntrob, Coa3, Coa4, Coa5, Coa6, Coa7, Coa8, Coasy, Coch, Cog1, Cog2, Cog4, Cog5, Cog6, Cog7,
Cog8, Coil, Col11a2, Col13a1, Col15a1, Col17a1, Col18a1, Col1a1, Col1a2, Col23a1, Col26a1, Col27a1, Col3a1, Col4a3, Col4a4, Col5a1, Col5a2, Col6a1, Col6a2, Col6a5, Col9a1, Colgalt1, Colq, Commd1, Commd1b,
Commd2, Commd5, Commd7, Commd9, Comtd1, Cop1, Copa, Copb1, Copb2, Copg1, Copg2, Coprs, Cops3, Cops4, Cops7a, Cops7b, Cops8, Cops9, Copz1, Coq2, Coq4, Coq6, Coq8a, Coq8b, Coq9,
Corin, Coro1a, Coro1b, Coro1c, Coro2a, Coro2b, Coro7, Cotl1, Cox10, Cox14, Cox15, Cox18, Cox19, Cox20, Cox5b, Cox5b-ps, Cox6a1, Cox7a2, Cox7a2l, Cox7b, Cox7b2, Cox7c, Cox8a, Coxfa4, Coxfa4l3,
Cp, Cpa2, Cpa3, Cpa6, Cpap, Cpe, Cpeb1, Cpeb2, Cpeb3, Cpeb4, Cped1, Cplane1, Cpne1, Cpne4, Cpne5, Cpne8, Cpne9, Cpox, Cpped1, Cpq, Cpsf1, Cpsf4l, Cpsf6, Cpt1a, Cpt1b,
Cpt1c, Cpt2, Cptp, Cpxm2, Cr1l, Cr2, Crabp1, Cracd, Cracdl, Cracr2a, Cradd, Cramp1, Crat, Crb2, Crbn, Creb1, Creb3, Creb3l2, Crebl2, Crebrf, Crebzf, Creld1, Creld2, Crem, Crhr1,
Crip1, Crip2, Cript, Crisp2, Crisp4, Crispld2, Crk, Crlf2, Crlf3, Crls1, Crmp1, Crocc, Crocc2, Crot, Crppa, Crtc1, Crtc2, Crtc3, Crx, Crxos, Cryba2, Cryba4, Crybb2, Crybg1, Crybg2,
Crygn, Cryz, Cryzl1, Cryzl2, Cs, Csad, Csdc2, Csde1, Cse1l, Csf1, Csf2ra, Csf2rb, Csf3r, Csgalnact1, Csk, Csl, Csmd1, Csmd3, Csn1s1, Csn1s2b, Csnk1a1, Csnk1d, Csnk1e, Csnk1g1, Csnk1g2,
Csnk1g3, Csnk2a1, Csnk2b, Cspp1, Csrnp2, Csrnp3, Csrp1, Cst3, Cstad, Cstb, Cstdc2, Cstf2t, Ctbp1, Ctbp2, Ctc1, Ctcf, Ctcfl, Ctdnep1, Ctdp1, Ctdsp1, Ctdsp2, Ctdspl2, Cth, Cthrc1, Ctla2a,
Ctla2b, Ctnna1, Ctnna3, Ctnnb1, Ctnnbip1, Ctnnbl1, Ctnnd1, Ctnnd2, Ctns, Ctps1, Ctr9, Ctsa, Ctsc, Ctsd, Ctsg, Ctsh, Ctsll3, Ctsq, Ctsr, Ctss, Cttnbp2, Cttnbp2nl, Ctu1, Ctxn3, Cuedc1,
Cuedc2, Cul1, Cul3, Cul4a, Cul4b, Cul5, Cul7, Cul9, Cuta, Cutc, Cux1, Cux2, Cwc22, Cwc25, Cwc27, Cwf19l2, Cx3cl1, Cxadr, Cxcl1, Cxcl11, Cxcl2, Cxcl3, Cxcl5, Cxcr3, Cxcr4,
Cxxc1, Cxxc4, Cyb561, Cyb561a3, Cyb561d1, Cyb561d2, Cyb5d1, Cyb5d2, Cyb5r1, Cyb5r2, Cyb5r3, Cyb5r4, Cyb5rl, Cyba, Cyc1, Cycs, Cyct, Cyfip1, Cyfip2, Cyhr1, Cyld, Cyp17a1, Cyp1b1, Cyp20a1, Cyp21a1,
Cyp24a1, Cyp27a1, Cyp27b1, Cyp2e1, Cyp2j6, Cyp2j9, Cyp2r1, Cyp2s1, Cyp2w1, Cyp39a1, Cyp3a25, Cyp46a1, Cyp4f13, Cyp4f17, Cyp4f37, Cyp51, Cyren, Cyrib, Cysrt1, Cystm1, Cyth2, Cyth3, Cytip, Cytl1, Czib,
D130043K22Rik, D130052B06Rik, D16Ertd472e, D2hgdh, D3Ertd751e, D5Ertd579e, D630045J12Rik, D7Ertd443e, D8Ertd738e, D930020B18Rik, Daam1, Daam2, Dab1, Dab2, Dab2ip, Dact2, Dact3, Dad1, Dag1, Dagla, Daglb, Dalrd3, Dand5, Dap, Dap3,
Dapk1, Dapk2, Dapk3, Dapl1, Dapp1, Dars1, Dars2, Daw1, Daxx, Dazap1, Dbf4, Dbi, Dbil5, Dbndd1, Dbnl, Dbp, Dbr1, Dbt, Dcaf1, Dcaf10, Dcaf11, Dcaf12, Dcaf12l1, Dcaf13, Dcaf15,
Dcaf17, Dcaf6, Dcaf7, Dcaf8, Dcakd, Dcbld1, Dcbld2, Dcc, Dcdc2a, Dclk1, Dclk2, Dclre1a, Dclre1b, Dclre1c, Dcp1a, Dcph1, Dcps, Dcst1, Dctn1, Dctn2, Dctn4, Dctn6, Dctpp1, Dcun1d1, Dcun1d2,
Dcun1d3, Dcun1d4, Dcun1d5, Dcxr, Ddah2, Ddb1, Ddb2, Ddc, Ddhd1, Ddhd2, Ddi1, Ddias, Ddit4l, Ddo, Ddr1, Ddrgk1, Ddt, Ddx11, Ddx18, Ddx19a, Ddx19b, Ddx20, Ddx21, Ddx23, Ddx24,
Ddx25, Ddx27, Ddx31, Ddx39a, Ddx41, Ddx42, Ddx46, Ddx47, Ddx51, Ddx52, Ddx54, Ddx55, Ddx56, Ddx59, Ddx6, Deaf1, Decr2, Dedd, Def6, Def8, Defb11, Defb21, Defb29, Defb3, Defb30,
Defb34, Defb36, Defb37, Defb42, Defb43, Defb51, Degs1, Degs1l, Degs2, Dek, Dennd10, Dennd11, Dennd1a, Dennd1b, Dennd1c, Dennd2b, Dennd2c, Dennd2d, Dennd3, Dennd4a, Dennd4b, Dennd4c, Dennd5a, Dennd6a, Dennd6b,
Denr, Depdc1a, Depdc1b, Depdc5, Depp1, Deptor, Derl1, Derl3, Desi1, Desi2, Det1, Dexi, Dffa, Dffb, Dgat1, Dgat2, Dgcr2, Dgcr6, Dgcr8, Dgkb, Dgkg, Dgkq, Dgkz, Dglucy, Dguok,
Dhcr7, Dhdds, Dhfr, Dhodh, Dhps, Dhrs13, Dhrs2, Dhrs3, Dhrs4, Dhrs7, Dhrs9, Dhtkd1, Dhx15, Dhx16, Dhx29, Dhx30, Dhx32, Dhx33, Dhx34, Dhx35, Dhx37, Dhx38, Dhx40, Dhx57, Dhx8,
Dhx9, Diablo, Diaph1, Diaph3, Dicer1, Dido1, Dimt1, Dio2, Dip2a, Dip2b, Dipk1a, Dipk1c, Diras2, Dis3, Disp1, Disp2, Disp3, Dixdc1, Dlat, Dlc1, Dlec1, Dleu7, Dlg1, Dlg3, Dlg5,
Dlgap1, Dlgap2, Dlgap4, Dlgap5, Dll1, Dll3, Dll4, Dlst, Dlx1, Dlx2, Dmac1, Dmac2, Dmac2l, Dmap1, Dmd, Dmkn, Dmrt1, Dmrt2, Dmrt3, Dmrta2, Dmtf1, Dmwd, Dnaaf10, Dnaaf11, Dnaaf19,
Dnaaf5, Dnaaf8, Dnah10, Dnah11, Dnah14, Dnah17, Dnah6, Dnah7b, Dnah9, Dnai1, Dnai2, Dnai4, Dnai7, Dnaja1, Dnaja2, Dnajb12, Dnajb13, Dnajb14, Dnajb2, Dnajb3, Dnajb4, Dnajb6, Dnajb9, Dnajc1, Dnajc10,
Dnajc11, Dnajc12, Dnajc13, Dnajc15, Dnajc16, Dnajc17, Dnajc18, Dnajc19, Dnajc2, Dnajc22, Dnajc24, Dnajc30, Dnajc4, Dnajc5, Dnajc5b, Dnajc6, Dnajc7, Dnajc8, Dnal1, Dnal4, Dnase1l1, Dnase2a, Dnase2b, Dner, Dnhd1,
Dnlz, Dnm1, Dnm1l, Dnm2, Dnm3, Dnmt1, Dnmt3a, Dnmt3b, Dnmt3l, Dnpep, Dnttip2, Doc2a, Dock1, Dock10, Dock2, Dock3, Dock4, Dock5, Dock7, Dock9, Dohh, Dok2, Dok3, Dok7, Dop1a,
Dop1b, Dpagt1, Dpep3, Dpf3, Dph1, Dph2, Dph3, Dph5, Dph6, Dph7, Dpm1, Dpm2, Dpm3, Dpp6, Dpp7, Dpp8, Dpp9, Dpy19l1, Dpy19l3, Dpy19l4, Dpy30, Dpysl2, Dpysl3, Dpysl5, Dram1,
Dram2, Drc10, Drc11, Drc12, Drc2, Drc3, Drc8, Drd1, Drg2, Drosha, Dscam, Dscc1, Dsel, Dsg2, Dsn1, Dsp, Dst, Dstyk, Dtd1, Dtl, Dtnb, Dtwd1, Dtwd2, Dtx1, Dtx2,
Dtx3l, Dtx4, Dtymk, Dus1l, Dus2, Dus4l, Dusp1, Dusp10, Dusp11, Dusp12, Dusp13, Dusp14, Dusp15, Dusp16, Dusp19, Dusp2, Dusp23, Dusp28, Dusp3, Dusp4, Dusp5, Dusp6, Dusp7, Dusp8, Dux,
Duxf4, Dvl1, Dvl3, Dym, Dync1h1, Dync1i1, Dync1i2, Dync1li2, Dync2h1, Dync2li1, Dynll1, Dynll2, Dynlt1, Dynlt2b, Dyrk1a, Dyrk1b, Dyrk2, Dyrk3, Dysf, Dzank1, Dzip1, Dzip1l, E030030I06Rik, E130116L18Rik, E130208F15Rik,
E230025N22Rik, E2f2, E2f3, E2f6, E2f7, E2f8, E4f1, Eaf1, Eapp, Ears2, Ebf1, Ebf2, Ebf4, Ebi3, Ebna1bp2, Ebpl, Ecd, Ece2, Ech1, Echdc1, Echdc2, Echdc3, Echs1, Eci1, Eci2,
Ecm1, Ecpas, Ecscr, Ecsit, Ect2, Ect2l, Edar, Edaradd, Edc4, Edem2, Edem3, Edf1, Edn1, Ednra, Edrf1, Eea1, Eed, Eef1a1, Eef1akmt2, Eef1akmt4, Eef1d, Eef1g, Eef2k, Eef2kmt, Eefsec,
Eeig2, Efcab10, Efcab11, Efcab14, Efcab3, Efcab6, Efcab7, Efcab9, Efcc1, Efemp2, Efhc2, Efl1, Efna1, Efna2, Efnb1, Efnb2, Efr3a, Eftud2, Egf, Egfem1, Egfl7, Egflam, Egr2, Egr3, Ehbp1,
Ehd1, Ehd2, Ehd3, Ehf, Ehhadh, Ehmt1, Ehmt2, Ei24, Eid1, Eid2, Eid2b, Eif1, Eif1b, Eif2a, Eif2ak1, Eif2ak2, Eif2ak4, Eif2b1, Eif2b2, Eif2b3, Eif2b4, Eif2b5, Eif2s1, Eif2s2, Eif2s3x,
Eif2s3y, Eif3a, Eif3b, Eif3c, Eif3d, Eif3e, Eif3f, Eif3g, Eif3h, Eif3m, Eif4a1, Eif4a2, Eif4a3, Eif4e, Eif4e2, Eif4ebp1, Eif4enif1, Eif4g1, Eif4g2, Eif4g3, Eif4h, Eif5, Eif5a, Eif5b, Elac1,
Elac2, Elapor1, Elapor2, Elavl2, Elavl4, Elf1, Elf2, Elf3, Elf4, Elf5, Elfn1, Elmo1, Elmo2, Elmod2, Elmod3, Eln, Eloa, Elob, Eloc, Elof1, Elovl1, Elovl2, Elovl5, Elovl6, Elovl7,
Elp4, Elp5, Elp6, Emc10, Emc2, Emc3, Emc4, Emc6, Emc7, Emc9, Eme1, Eme2, Emg1, Emilin1, Eml1, Eml3, Eml4, Eml6, Emp1, Emp3, Emsy, Enah, Enc1, Endod1, Endou,
Endov, Eng, Enho, Enkd1, Enkur, Eno3, Eno4, Enoph1, Enox1, Enpep, Enpp3, Entpd1, Entpd2, Entpd5, Entpd6, Entpd7, Entr1, Entrep2, Entrep3, Eny2, Eogt, Eomes, Ep300, Ep400, Epas1,
Epb41, Epb41l1, Epb41l2, Epb41l4a, Epb41l4b, Epb41l5, Epc1, Epdr1, Epg5, Epgn, Epha1, Epha3, Epha5, Epha6, Epha7, Ephb1, Ephb3, Ephb4, Ephb6, Ephx1, Epn1, Epo, Eprs1, Eps15, Eps15l1,
Eps8, Eps8l2, Eral1, Erap1, Erbb3, Erbin, Erc1, Erc2, Ercc2, Ercc3, Ercc4, Ercc5, Ercc6l2, Ercc8, Erfe, Erg28, Ergic1, Ergic2, Ergic3, Erh, Eri1, Eri2, Eri3, Erich1, Erich2,
Erich3, Erich5, Erich6b, Erlec1, Erlin1, Erlin2, Ermap, Ermp1, Ern1, Ero1b, Erp29, Erp44, Errfi1, Esam, Esco1, Esco2, Esd, Esf1, Esm1, Esp1, Esp31, Esp36, Esp4, Esp6, Espl1,
Espn, Espnl, Esr1, Esr2, Esrp2, Esrra, Esrrb, Esrrg, Ess2, Esyt1, Esyt2, Esyt3, Etd, Etfb, Etfdh, Etfrf1, Ethe1, Etl4, Etnk1, Etnk2, Ets1, Ets2, Etv1, Etv3, Etv4,
Etv5, Etv6, Eva1a, Eva1c, Evc2, Evi2a, Evi5, Evi5l, Exd1, Exd2, Exo5, Exoc1, Exoc2, Exoc4, Exoc5, Exoc6, Exoc6b, Exoc7, Exoc8, Exog, Exosc1, Exosc2, Exosc3, Exosc4, Exosc5,
Exosc8, Exosc9, Ext1, Ext2, Extl3, Eya1, Eya3, Eya4, Ezh1, Ezh2, Ezr, F11r, F2r, F2rl1, F2rl3, F3, F5, Faap100, Faap20, Faap24, Fabp12, Fabp3, Fabp5, Fads1, Fads2,
Faf1, Faf2, Fah, Fahd1, Faim, Faim2, Fam107b, Fam110a, Fam110c, Fam111a, Fam114a1, Fam117a, Fam117b, Fam120a, Fam120b, Fam120c, Fam124b, Fam131a, Fam131b, Fam133b, Fam135b, Fam13a, Fam149a, Fam149b, Fam151b,
Fam161a, Fam161b, Fam162a, Fam167a, Fam168a, Fam168b, Fam169a, Fam171a1, Fam171a2, Fam171b, Fam174a, Fam178b, Fam181a, Fam181b, Fam184a, Fam185a, Fam187b, Fam193a, Fam193b, Fam199x, Fam204a, Fam20a, Fam20b, Fam20c, Fam216a,
Fam219a, Fam219b, Fam220a, Fam221a, Fam222a, Fam222b, Fam227b, Fam228b, Fam234a, Fam234b, Fam240a, Fam241b, Fam3a, Fam3b, Fam3c, Fam43a, Fam47e, Fam53a, Fam53b, Fam53c, Fam72a, Fam78a, Fam81a, Fam89b, Fam8a1,
Fam90a1b, Fam98a, Fam98b, Fan1, Fanca, Fancb, Fancc, Fancd2, Fance, Fancf, Fanci, Fancl, Far1, Farp1, Farsa, Farsb, Fasn, Fastk, Fastkd1, Fastkd2, Fat1, Fau, Faxc, Fbf1, Fbh1,
Fbl, Fblim1, Fbll1, Fbln7, Fbn1, Fbp2, Fbrsl1, Fbxl12, Fbxl13, Fbxl16, Fbxl17, Fbxl18, Fbxl19, Fbxl2, Fbxl21, Fbxl22, Fbxl4, Fbxl7, Fbxl8, Fbxl9, Fbxo10, Fbxo11, Fbxo15, Fbxo16, Fbxo17,
Fbxo22, Fbxo24, Fbxo27, Fbxo28, Fbxo3, Fbxo30, Fbxo31, Fbxo32, Fbxo33, Fbxo34, Fbxo36, Fbxo38, Fbxo39, Fbxo40, Fbxo42, Fbxo44, Fbxo46, Fbxo47, Fbxo48, Fbxo6, Fbxo7, Fbxw10, Fbxw11, Fbxw17, Fbxw2,
Fbxw24, Fbxw4, Fbxw5, Fbxw7, Fcer1g, Fcf1, Fcgbp, Fcgr2b, Fcgr3, Fcho1, Fchsd1, Fchsd2, Fcmr, Fcor, Fcrla, Fcsk, Fdft1, Fdps, Fdx2, Fdxacb1, Fdxr, Fem1a, Fem1b, Fen1, Fer1l4,
Fetub, Fev, Fez2, Ffar1, Ffar2, Ffar4, Fgd2, Fgd4, Fgd5, Fgd6, Fgf10, Fgf13, Fgf15, Fgf18, Fgf7, Fgfr1, Fgfr1op2, Fgfr2, Fgfr3, Fgfrl1, Fgl2, Fgr, Fh1, Fhad1, Fhdc1,
Fhip1a, Fhip1b, Fhip2a, Fhip2b, Fhit, Fhl3, Fhod1, Fhod3, Filip1, Filip1l, Fimp1, Fip1l1, Fis1, Fitm2, Fiz1, Fkbp14, Fkbp15, Fkbp1a, Fkbp2, Fkbp3, Fkbp4, Fkbp5, Fkbp7, Fkbp8, Fkbpl,
Flacc1, Flcn, Flii, Flna, Flnb, Flot1, Flrt2, Flrt3, Flt1, Flt3, Flt3l, Flvcr1, Flvcr2, Flywch1, Fmc1, Fmn1, Fmnl1, Fmnl3, Fmo1, Fmo2, Fmo4, Fmod, Fn1, Fn3k, Fnbp1,
Fnbp1l, Fnbp4, Fndc1, Fndc11, Fndc3a, Fndc3b, Fnip1, Fnip2, Fnta, Fntb, Focad, Folr1, Fos, Fosl2, Foxa3, Foxb1, Foxd1, Foxd2, Foxe1, Foxf1, Foxh1, Foxi3, Foxj1, Foxj3, Foxk2,
Foxl3, Foxm1, Foxn2, Foxn3, Foxn4, Foxo1, Foxo6, Foxp1, Foxp4, Foxr1, Foxred2, Foxs1, Fpgs, Fpgt, Fpr-rs4, Fpr3, Fra10ac1, Fras1, Frem1, Frem2, Frem3, Frg1, Frg2f1, Frmd4a, Frmd4b,
Frmd5, Frmd8, Frmpd1, Frrs1, Frs3, Fry, Fryl, Frzb, Fscn1, Fscn2, Fshr, Fstl3, Fstl5, Fto, Ftsj3, Fubp1, Fubp3, Fuca1, Fuca2, Fundc1, Furin, Fus, Fut1, Fut10, Fut2b,
Fut4, Fut7, Fut8, Fut9, Fuz, Fxr1, Fxr2, Fxyd3, Fxyd5, Fxyd7, Fyb1, Fyco1, Fyn, Fyttd1, Fzd1, Fzd5, Fzd7, Fzd8, G0s2, G2e3, G3bp1, G3bp2, G430095P16Rik, G6pc2, G6pdx,
Gaa, Gab1, Gab3, Gabarap, Gabarapl1, Gabarapl2, Gabbr1, Gabpa, Gabpb1, Gabpb2, Gabra2, Gabra5, Gabra6, Gabrb3, Gabrg2, Gabrg3, Gabrp, Gad1, Gad2, Gadd45a, Gadd45b, Gadd45g, Gadl1, Gak, Gal3st1,
Galm, Galns, Galnt1, Galnt10, Galnt13, Galnt14, Galnt2, Galnt3, Galnt4, Galnt7, Galr1, Galt, Gan, Ganc, Gap43, Gapdh, Gapdhs, Garem1, Garem2, Garin1a, Garin2, Garin5a, Garnl3, Garre1, Gart,
Gas2, Gas2l1, Gas2l3, Gas7, Gask1a, Gask1b, Gast, Gata1, Gata2, Gata3os, Gata3un, Gata4, Gata6, Gatad1, Gatad2a, Gatad2b, Gatb, Gatc, Gatd1, Gatm, Gba1, Gba2, Gbe1, Gbf1, Gbp2,
Gbp4, Gbp5, Gca, Gcc1, Gcc2, Gcdh, Gcfc2, Gclm, Gcm2, Gcnt1, Gcnt2, Gcnt3, Gcsam, Gda, Gdf5, Gdf7, Gdnf, Gdpd1, Gdpd2, Gdpd5, Gdpgp1, Gem, Gemin2, Gemin4, Gen1,
Get1, Get3, Get4, Gfap, Gfer, Gfi1b, Gfm1, Gfm2, Gfod1, Gfod2, Gfpt2, Gfra1, Gfus, Gga1, Gga2, Gga3, Ggact, Ggct, Ggn, Ggnbp1, Ggps1, Ggt5, Ggt6, Ggt7, Ggta1,
Gh, Ghdc, Ghitm, Ghr, Ghrhr, Ghrl, Ghsr, Gigyf1, Gigyf2, Gimap1, Gimap5, Gimap6, Gimap8, Gin1, Ginm1, Gins1, Gins2, Gins3, Gins4, Gipc2, Git1, Git2, Gja4, Gja5, Gjb2,
Gjb4, Gjc2, Gk, Gk5, Glb1, Glb1l, Glcci1, Gle1, Glg1, Gli1, Gli2, Glipr1, Glipr1l1, Glipr2, Glis2, Glis3, Glmn, Glmp, Glo1, Glod4, Glp2r, Glra1, Glra2, Glrx2, Glrx3,
Glrx5, Gls, Glt1d1, Glt28d2, Glt6d2, Glt8d1, Glt8d2, Gltp, Glud1, Glul, Glyat, Glyatl3, Glyr1, Gm10032, Gm10113, Gm10118, Gm10300, Gm10384, Gm10392, Gm10406, Gm10447, Gm10521, Gm10604, Gm10644, Gm10699,
Gm10715, Gm10717, Gm10718, Gm10719, Gm10720, Gm10722, Gm10750, Gm10762, Gm10778, Gm10801, Gm10944, Gm10964, Gm11011, Gm11042, Gm11077, Gm11099, Gm11110, Gm11111, Gm11149, Gm11168, Gm11172, Gm11175, Gm11444, Gm12258, Gm12728,
Gm14401, Gm14548, Gm15446, Gm15517, Gm1553, Gm16181, Gm16503, Gm17268, Gm17349, Gm17374, Gm17402, Gm17535, Gm17545, Gm17720, Gm17728, Gm19345, Gm19426, Gm19684, Gm20390, Gm20403, Gm20422, Gm20441, Gm20458, Gm20517, Gm20518,
Gm20547, Gm20661, Gm20695, Gm20708, Gm20715, Gm21411, Gm21738, Gm21798, Gm21834, Gm21969, Gm21974, Gm21981, Gm21985, Gm21992, Gm2381, Gm26596, Gm266, Gm26920, Gm26938, Gm26965, Gm27029, Gm28036, Gm28041, Gm28043, Gm28047,
Gm28051, Gm28305, Gm28372, Gm28557, Gm28778, Gm29394, Gm29427, Gm29609, Gm2a, Gm3086, Gm3164, Gm3336, Gm3453, Gm3468, Gm37240, Gm3739, Gm38303, Gm4131, Gm42669, Gm42688, Gm42957, Gm43518, Gm43552, Gm43720, Gm43738
